Organism: Homo sapiens
Source: Alliance of Genome Resources disease annotations
Evidence codes: IEA electronic annotation

Associated genes (1):
- FN1 (fibronectin 1): marker via orthology, IEA based on Fn1 (Rno)

Disease: submandibular gland disease
Diseases involving the SUBMANDIBULAR GLAND.
Identifier: DOID:12897
Synonyms: submandibular gland diseases
Parent terms: is a salivary gland disease
